# glucan endo-1,3-alpha-glucosidase activity

Organism: Schizosaccharomyces pombe
Source: Gene Ontology annotations
Aspect: molecular function
Evidence codes: IDA direct assay; IEA electronic annotation

Catalysis of the endohydrolysis of (1->3)-alpha-D-glucosidic linkages in isolichenin, pseudonigeran and nigeran.

Genes annotated directly (2):
- agn1 (cell wall glucan endo-1,3-alpha-glucosidase Agn1): enables, IDA PMID:15194814; IEA
- agn2 (glucan endo-1,3-alpha-glucosidase Agn2): enables, IDA (part of ascospore release from ascus) PMID:17315266; IEA

Identifier: GO:0051118
Parent terms: is a alpha-glucosidase activity
